Elevated circulating serum amyloid A concentration
Homo sapiens, Human Phenotype Ontology gene annotations

The concentration of serum amyloid A in the blood circulation is above the upper limit of normal.

Identifier: HP:0033332
Synonyms: Elevated circulating amyloid A; Elevated serum amyloid A concentration; Elevated serum amyloid A level; Elevated serum amyloid A level in blood; Increased serum amyloid A concentration; Increased serum amyloid A level
Parent terms: is a Abnormal circulating protein concentration; is a Acute phase response

Genes with this phenotype in their diseases (2):
- IL6ST (interleukin 6 cytokine family signal transducer): immunodeficiency 94 with autoinflammation and dysmorphic facies (OMIM:619750, 1/1)
- MEFV (MEFV innate immunity regulator, pyrin): autosomal recessive familial Mediterranean fever (OMIM:249100)
